# regulation of mrna metabolic process

Organism: Homo sapiens
Source: Harmonizome dataset GO Biological Process Annotations 2015
Set type: biological process

Any process that modulates the frequency, rate or extent of mRNA metabolic process. (Gene Ontology, GO_1903311)

Genes (103):
- AGO2 (argonaute RISC catalytic component 2)
- AHCYL1 (adenosylhomocysteinase like 1)
- BAG4 (BAG cochaperone 4)
- BARD1 (BRCA1 associated RING domain 1)
- BTG2 (BTG anti-proliferation factor 2)
- C1QBP (complement C1q binding protein)
- CCNB1 (cyclin B1)
- CCNT1 (cyclin T1)
- CDC73 (cell division cycle 73)
- CDK11A (cyclin dependent kinase 11A)
- CDK11B (cyclin dependent kinase 11B)
- CDK9 (cyclin dependent kinase 9)
- CELF3 (CUGBP Elav-like family member 3)
- CELF4 (CUGBP Elav-like family member 4)
- CELF6 (CUGBP Elav-like family member 6)
- CNOT1 (CCR4-NOT transcription complex subunit 1)
- CNOT7 (CCR4-NOT transcription complex subunit 7)
- CNOT8 (CCR4-NOT transcription complex subunit 8)
- CPEB3 (cytoplasmic polyadenylation element binding protein 3)
- CPSF4 (cleavage and polyadenylation specific factor 4)
- CTR9 (CTR9 component of Paf1/RNA polymerase II complex)
- CWC22 (CWC22 spliceosome associated protein)
- DAZAP1 (DAZ associated protein 1)
- DDX5 (DEAD-box helicase 5)
- DHX34 (DExH-box helicase 34)
- DYRK1A (dual specificity tyrosine phosphorylation regulated kinase 1A)
- GTPBP1 (GTP binding protein 1)
- HMX2 (H6 family homeobox 2)
- HNRNPA2B1 (heterogeneous nuclear ribonucleoprotein A2/B1)
- HSPA8 (heat shock protein family A (Hsp70) member 8)
- IWS1 (interacts with SUPT6H, CTD assembly factor 1)
- JMJD6 (jumonji domain containing 6, arginine demethylase and lysine hydroxylase)
- LEO1 (LEO1 component of Paf1/RNA polymerase II complex)
- LMNTD2 (lamin tail domain containing 2)
- MAGOH (mago homolog, exon junction complex subunit)
- MBNL1 (muscleblind like splicing regulator 1)
- MBNL2 (muscleblind like splicing regulator 2)
- MYOD1 (myogenic differentiation 1)
- NANOS1 (nanos C2HC-type zinc finger 1)
- NANOS2 (nanos C2HC-type zinc finger 2)
- NANOS3 (nanos C2HC-type zinc finger 3)
- NBAS (NBAS subunit of NRZ tethering complex)
- NCBP1 (nuclear cap binding protein subunit 1)
- NELFE (negative elongation factor complex member E)
- NSRP1 (nuclear speckle splicing regulatory protein 1)
- OBI1 (ORC ubiquitin ligase 1)
- PABPC1 (poly(A) binding protein cytoplasmic 1)
- PABPN1 (poly(A) binding protein nuclear 1)
- PAF1 (PAF1 component of Paf1/RNA polymerase II complex)
- PNPT1 (polyribonucleotide nucleotidyltransferase 1)
- POLR2G (RNA polymerase II subunit G)
- PRPF19 (pre-mRNA processing factor 19)
- PTBP1 (polypyrimidine tract binding protein 1)
- PTBP3 (polypyrimidine tract binding protein 3)
- PTCD2 (pentatricopeptide repeat domain 2)
- RBFOX2 (RNA binding fox-1 homolog 2)
- RBFOX3 (RNA binding fox-1 homolog 3)
- RBM11 (RNA binding motif protein 11)
- RBM15B (RNA binding motif protein 15B)
- RBM25 (RNA binding motif protein 25)
- RBM4 (RNA binding motif protein 4)
- RBM42 (RNA binding motif protein 42)
- RBM5 (RNA binding motif protein 5)
- RBM8A (RNA binding motif protein 8A)
- RBMX (RNA binding motif protein X-linked)
- RBMY1A1 (RNA binding motif protein Y-linked family 1 member A1)
- RNF20 (ring finger protein 20)
- RNF40 (ring finger protein 40)
- RNPS1 (RNA binding protein with serine rich domain 1)
- SAP18 (Sin3A associated protein 18)
- SECISBP2 (SECIS binding protein 2)
- SF3A1 (splicing factor 3a subunit 1)
- SF3B4 (splicing factor 3b subunit 4)
- SFSWAP (splicing factor SWAP)
- SLC39A5 (solute carrier family 39 member 5)
- SNRNP70 (small nuclear ribonucleoprotein U1 subunit 70)
- SNW1 (SNW domain containing 1)
- SRPK1 (SRSF protein kinase 1)
- SRPK2 (SRSF protein kinase 2)
- SRRM4 (serine/arginine repetitive matrix 4)
- SRSF1 (serine and arginine rich splicing factor 1)
- SRSF10 (serine and arginine rich splicing factor 10)
- SRSF12 (serine and arginine rich splicing factor 12)
- SRSF4 (serine and arginine rich splicing factor 4)
- SRSF6 (serine and arginine rich splicing factor 6)
- SRSF7 (serine and arginine rich splicing factor 7)
- SRSF9 (serine and arginine rich splicing factor 9)
- SUPT5H (SPT5 homolog, DSIF elongation factor subunit)
- SUPT6H (SPT6 homolog, histone chaperone and transcription elongation factor)
- THRAP3 (thyroid hormone receptor associated protein 3)
- TIA1 (TIA1 cytotoxic granule associated RNA binding protein)
- TMBIM6 (transmembrane BAX inhibitor motif containing 6)
- TNRC6B (trinucleotide repeat containing adaptor 6B)
- TNRC6C (trinucleotide repeat containing adaptor 6C)
- TOB1 (transducer of ERBB2, 1)
- TRA2B (transformer 2 beta homolog)
- U2AF2 (U2 small nuclear RNA auxiliary factor 2)
- WTAP (WT1 associated protein)
- ZC3H14 (zinc finger CCCH-type containing 14)
- ZC3HAV1 (zinc finger CCCH-type containing, antiviral 1)
- ZFP36 (ZFP36 zinc finger CCCH-type)
- ZFP36L2 (ZFP36 like 2 zinc finger CCCH-type)
- ZFP64 (ZFP64 zinc finger protein)

Link: http://amigo.geneontology.org/amigo/term/GO:1903311
